# intracellular monoatomic ion homeostasis

Organism: Canis lupus familiaris
Source: Gene Ontology annotations
Aspect: biological process
Evidence codes: IEA electronic annotation

A homeostatic process involved in the maintenance of a steady state level of monoatomic ions within a cell. Monatomic ions (also called simple ions) are ions consisting of exactly one atom.

Genes annotated directly (2):
- RHAG (Rh associated glycoprotein): involved in, IEA
- RHCG (Rh family C glycoprotein): involved in, IEA

Further genes annotated to more specific terms (295):
A0A8I3MGP6, A0A8I3MUS1, A0A8I3MXD9, A0A8I3MXI0, A0A8I3NGB2, A0A8I3NL40, A0A8I3NLQ4, A0A8I3NVC2, A0A8I3NVK3, A0A8I3P3K6, A0A8I3P4S2, A0A8I3PJ77, A0A8I3S221, ABCB7, ACO1, ADCY10, AFG3L2, ANKRD9, ANXA6, ASPH, ATP12A, ATP13A1, ATP13A2, ATP13A3, ATP13A4,
ATP13A5, ATP1A1, ATP1A2, ATP1A3, ATP1B1, ATP1B2, ATP1B3, ATP2A2, ATP2B1, ATP2B2, ATP2B3, ATP2B4, ATP2C1, ATP4A, ATP4B, ATP6AP1, ATP6AP1L, ATP6AP2, ATP6V0A1, ATP6V0A2, ATP6V0A4, ATP6V0D1, ATP6V0D2, ATP6V1A, ATP6V1B1,
ATP6V1B2, ATP6V1D, ATP6V1G1, ATP6V1H, ATP7A, ATP7B, B2M, BAK1, BOLA2B, C19orf12, CA2, CA7, CACNA1A, CACNA1D, CACNB2, CALB1, CALB2, CALCA, CALCB, CASQ2, CASR, CAV1, CAV2, CAV3, CCDC22,
CCDC47, CCL3, CCL8, CCR1, CD40, CDH23, CDH5, CELSR3, CFTR, CHERP, CISD1, CLN3, CLN5, CLN6, COX11, CRSP-2, CRSP-3, CRSP-4, CYBRD1, DHRS7C, DMTN, DMXL1, DMXL2, DRD3, DRD4,
EDN1, EDN2, EDN3, EDNRA, EGLN1, ERFE, F2, FATE1, FBXL5, FRRS1, FTH1, FTL, FXN, GCM2, GDF2, GLRX3, GPR39, GPR89A, GRID2IP, HAMP, HCRTR1, HCRTR2, HEPHL1, HERPUD1, HJV,
HMOX1, HRC, HTR2B, HTR2C, HVCN1, IREB2, ISCU, KCNE3, KCNH1, KCNJ13, KCNK16, KCNMA1, KCNQ1, KCTD17, LACC1, LAMP1, LETM1, LETM2, LETMD1, LOC100855552, LOC102154317, LOC119868428, LOC119877135, LOC119877428, LOC119878918,
LOC484507, LOC608550, MAIP1, MCOLN1, MCU, MCUB, MCUR1, MICU1, MICU2, MICU3, MT-III, MT1E, MT2A, MT4, MYC, NCOA4, NDFIP1, NPPC, NUBP1, PACS2, PDZD8, PKHD1, PLN, PPT1, PRKACA,
PRND, PSEN1, PTH, PTH1R, RAB20, RAB39A, RAB7A, RMDN3, RYR1, RYR2, RYR3, SCARA5, SCGN, SCNN1A, SCNN1B, SCNN1G, SELENOK, SLC11A1, SLC11A2, SLC12A5, SLC1A1, SLC24A1, SLC24A2, SLC24A3, SLC24A4,
SLC24A5, SLC25A23, SLC30A1, SLC30A10, SLC30A5, SLC30A7, SLC30A8, SLC30A9, SLC35G1, SLC39A10, SLC39A12, SLC39A13, SLC39A14, SLC39A4, SLC39A5, SLC39A6, SLC39A7, SLC39A8, SLC41A1, SLC45A2, SLC4A1, SLC4A10, SLC4A11, SLC4A2, SLC4A3,
SLC4A4, SLC4A5, SLC4A7, SLC4A8, SLC4A9, SLC7A11, SLC8A1, SLC8A3, SLC8B1, SLC9A1, SLC9A2, SLC9A3, SLC9A4, SLC9A5, SLC9A6, SLC9A7, SLC9A8, SLC9A9, SLC9C1, SLC9C2, SMAD4, SMAD5, SMDT1, SNAPIN, SPPL2C,
STC1, STC2, STIM1, STIM2, STK39, STOML2, SV2B, SYNPO, TCIRG1, TFR2, TFRC, TGM2, THADA, TM9SF4, TMC6, TMC8, TMCO1, TMEM163, TMEM165, TMEM178A, TMEM203, TMEM64, TMEM87A, TPCN2, TRPA1,
TRPC1, TRPC2, TRPC3, TRPC4, TRPC5, TRPC6, TRPC7, TRPM7, TRPV4, TSPOAP1, TUNAR, UBE3A, VAPB, VMA12, VMA21, VMA22, VPS54, WNK4, WNT5A, ZNG1

Identifier: GO:0006873
Synonyms: cellular monoatomic ion homeostasis
Parent terms: is a monoatomic ion homeostasis; is a intracellular chemical homeostasis
Child terms with annotated genes: intracellular monoatomic anion homeostasis (6); intracellular monoatomic cation homeostasis (289)
